Gene set: cellular response to starvation (GO:0009267)
Species: Drosophila melanogaster
Database: FlyEnrichr library GO Biological Process 2018
Set type: genes annotated to a Gene Ontology biological process

Genes (79):
- hid (head involution defective)
- Debcl (Death executioner Bcl-2)
- Vps16A (Vacuolar protein sorting 16A)
- DopEcR (Dopamine/Ecdysteroid receptor)
- car (carnation)
- Erk7 (Extracellularly regulated kinase 7)
- Atg18a (Autophagy-related 18a)
- CG30349 (uncharacterized protein)
- BI-1 (Bax Inhibitor-1)
- Fer2LCH (Ferritin 2 light chain homologue)
- Atg7 (Autophagy-related 7)
- Pi3K59F (Phosphatidylinositol 3-kinase 59F)
- Atg1 (Autophagy-related 1)
- dor (deep orange)
- CG12384 (uncharacterized protein)
- rictor (rapamycin-insensitive companion of Tor)
- Ras85D (Ras oncogene at 85D)
- Ets97D (Ets at 97D)
- Pi3K92E (Phosphatidylinositol 3-kinase 92E)
- Iml1 (Increased minichromosome loss 1)
- Nup44A (Nucleoporin at 44A)
- chico (chico)
- Atg8b (Autophagy-related 8b)
- Atg9 (Autophagy-related 9)
- Atg17 (Autophagy-related 17)
- Atg3 (Autophagy-related 3)
- Sik3 (Salt-inducible kinase 3)
- Ilp6 (Insulin-like peptide 6)
- rl (rolled)
- Rel (Relish)
- Lrrk (Leucine-rich repeat kinase)
- Lpin (Lipin)
- SNF4Agamma (SNF4/AMP-activated protein kinase gamma subunit)
- Wdr59 (WD repeat domain 59)
- Atg5 (Autophagy-related 5)
- lt (light)
- CG4629 (uncharacterized protein)
- Buffy (buffy)
- Atg8a (Autophagy-related 8a)
- GLaz (Glial Lazarillo)
- Sik2 (Salt-inducible kinase 2)
- InR (Insulin-like receptor)
- Raf (Raf oncogene)
- Sec16 (Secretory 16)
- Atg6 (Autophagy-related 6)
- Gnmt (Glycine N-methyltransferase)
- Lst (Limostatin)
- smid (smallminded)
- melt (melted)
- Syx17 (Syntaxin 17)
- CG7137 (uncharacterized protein)
- Vps39 (Vacuolar protein sorting 39)
- Atg16 (Autophagy-related 16)
- p53 (p53)
- foxo (forkhead box, sub-group O)
- Rack1 (Receptor of activated protein kinase C 1)
- Atg12 (Autophagy-related 12)
- spin (spinster)
- Fer3HCH (Ferritin 3 heavy chain homologue)
- EndoA (Endophilin A)
- rush (rush hour)
- Mitf (mitf)
- raptor (raptor)
- Atg14 (Autophagy-related 14)
- Glys (Glycogen synthase)
- Dcp-1 (Death caspase-1)
- Adgf-A (Adenosine deaminase-related growth factor A)
- mio (missing oocyte)
- Bruce (BIR repeat containing ubiquitin-conjugating enzyme)
- Nprl2 (Nitrogen permease regulator-like 2)
- RagA-B (Ras-related GTP binding A/B)
- Atg2 (Autophagy-related 2)
- HDAC4 (Histone deacetylase 4)
- Nprl3 (Nitrogen permease regulator-like 3)
- Wdr24 (WD repeat domain 24)
- Vps11 (Vacuolar protein sorting 11)
- Vps15 (Vacuolar protein sorting 15)
- AMPKalpha (AMP-activated protein kinase alpha subunit)
- RagC-D (Ras-related GTP binding C/D)
